FES (Homo sapiens): relations recorded in MSigDB transcription factor motif sets

FES has its expression controlled by AR; CDC5L; CEBPA; CEBPG; GATA3; IRF1; IRF8; ITGAL; LEF1; MAZ; MYOD1; NHLH1; NR1H4; NR3C1; PAX4; PDX1; PGR; PITX2; POU2F1; POU3F1; REPIN1; RREB1; TCF3; ZEB1; ZIC1.
FES has its expression controlled by ZIC2; ZIC3.